Transcription factor: ARX (aristaless related homeobox)
Species: Homo sapiens
Database: ChEA3 tissue library, ovary
Content: genes co-expressed with the factor in samples of this tissue

Co-expressed genes (300):
LRRC4B, FOXD4, C1QL4, PCDH8, ALX4, TMEM132E, FOXD4L1, FOXP4, NRXN2, MAG, SLIT1, VWFP1, MXRA5Y, CENPVL3, CMTM5, RP11-496I2.7, KCNC1, MAFIP, VASN, CCDC78, GRK1, RAX2, RP11-697E2.12, RP13-395E19.2, ZNF786,
GPRC5B, RPL5P7, RBMXL3, ROR2, PCDHA2, PCDHA1, TPBGL, ADRA1D, GPR20, KCNG3, FLRT1, LRRTM1, GARS1P1, CTNNA2, RP11-335E8.1, ST8SIA2, ARMC5, SPSB3, SEMA3G, CD248, VAX2, TSSK2, AC009517.2, RP11-736N17.11, ZNF425,
ZNF648, TRIL, PAX2, RHBDL1, RP11-49P4.7, HOXD11, TNRC18, KCND3, SSPOP, C1QTNF4, AC009336.19, CHRNA1, USH1G, ALK, NOTCH3, CASKIN1, PRRT4, ZNF703, GOLGA2P8, GPR45, TECPR2, KCP, DNAAF5, ZNF282, MAPK8IP3,
RP11-293B20.2, PYY, ZBTB12, MATN4, GLI2, RP11-69A21.2, DTX1, RP11-460E7.8, KRABD3, PDK2, NHLRC4, NR5A1, DUX4L33, HS6ST1P1, PCDHB18P, KCNH2, EBLN1, TSC2, PCDHA7, SLC18A3, PPY2P, GDF5, GLIS2, RP4-539M6.18, RTN4R,
H3C6, SLC60A1, AL034550.1, MED12, TMEM121B, TELO2, NAA60, AP000344.4, SLC7A8, SCN5A, SIX6, ZNF212, SEPHS1P4, RP11-795J1.2, AC112497.1, DPYSL4, ZNF205, CPXM1, PTPRS, KCNF1, TCF7L1, GRM4, SOX21, CPNE6, HOXD9,
INTS1, ADAMTS10, CHTF18, METTL24, WDR86, BCAN, AC005336.5, OAF, BRI3P1, KIRREL3, PDZD4, CICP7, CENPVL1, RP11-141O19.1, FAM181A, NALF2, PFN3, RP11-291O7.1, DNASE1L2, PDIA4, ATP2B3, DVL3, RP13-13A3.1, ESPNL, OR4E1,
NELL1, CTD-2302A16.2, FGFR1, HOXD13, GS1-111G14.1, BTBD17, LHX1, CYP26B1, ZIC4, CCDC71, RP11-20I23.3, PRKAR1B, FOXO3B, RP11-1212A22.1, NTN3, WDR6, WDR24, DIO3, MAGEL2, TCEA2, TGFB3, ZNF618, RP11-496I2.4, SCARF2, FAM171A2,
GPR148, ZBTB45P1, CGB1, PHC1P1, RP11-670N15.2, SV2C, HOXD10, CACNG5, AC012358.4, SEPTIN5, VN1R25P, RP11-85L21.5, TTYH3, KCNA5, IRF2BPL, IGLL1, CREBBP, CTB-14A14.1, ZDHHC20P3, MAMLD1, VWF, CRHR2, OR2W2P, RPL36P18, RP4-800G7.2,
AC007389.1, TRAPPC5, ARHGEF17, CHRNG, GPR135, RCOR2, MEX3A, LLGL1, AC092162.2, E4F1, XAB2, RIPPLY1, ZNF598, PTRH1, LRRC3C, NMRK2, MLST8, TMEM108, PKDCC, LRIG1, ONECUT2, SNHG33, TMEM132A, OOEP, SSTR3,
CTB-180A7.8, ISYNA1, SLC13A4, MCCD1P2, ENHO, RP11-644F5.12, SLC22A12, PCDHB12, LRPAP1, PLAC9, RP1-137F1.3, LA16C-306E5.2, NTHL1, KBTBD6, SV2B, INSRR, PLXNA2, GPSM1, ASB12, TBL3, CRB2, RPTOR, CLCN7, B4GALNT4, PCDHA9,
CSPG4P11, PKD1P1, LDB1, FGF17, GPR162, GRIK4, EPHB3, TCF3, RP11-100G15.7, DCHS1, NACAD, SPATA25, DOC2B, WNT9A, PTCH1, ADGRB2, RP11-613H2.1, RAB11B, DUSP9, UNKL, PRL, CDKN1C, H3C12, CACNA1G, AC079112.1,
LGI3, TLE5, TNRC18P2, POLR2A, RP11-231C14.6, PNMA8B, SRRM3, FZD2, VPS37D, ZNF467, FUS, NRXN3, TBC1D24, AC010975.2, HNRNPA1P41, RP11-325L12.3, RP11-46I1.2, ESRRB, TMEM72, NCAM1, MPPE1P1, RP11-343C2.9, HNRNPA1P25, GAS1, RP11-183E9.2
